Curated gene-disease associations, Comparative Toxicogenomics Database
Organism: Homo sapiens

Adrenocortical Carcinoma, Hereditary: TP53 (OMIM 202300)
Adult-onset citrullinemia type 2: SLC25A13 (PMID 16449956)
Advanced Sleep-Phase Syndrome, Familial: CSNK1D (OMIM 615224); PER2 (OMIM 604348); PER3 (OMIM 616882)
Agammaglobulinemia, X-linked, type 2: SH3KBP1 (OMIM 300310)
Agenesis of Cerebellar Vermis: INPP5E (PMID 19668216); TCTN1 (PMID 21725307)
Agenesis of Corpus Callosum: DCC (PMID 28250454); SIN3A (PMID 27399968)
Aggressive Periodontitis: CTSC (OMIM 170650)
Agranulocytosis: CSF2 (PMID 11732872, 8120554); NQO2 (PMID 14617031); CSF3 (PMID 15999287)
Agricultural Workers' Diseases: PON1 (PMID 15982977, 18430447)
Aicardi-Goutieres Syndrome 3: RNASEH2C (OMIM 610329)
Aicardi-Goutieres Syndrome 4: RNASEH2A (OMIM 610333)
Aicardi-Goutieres syndrome 5: SAMHD1 (PMID 19525956)
Airway Remodeling: IL17A (PMID 40345267); OVAL (PMID 28935613)
Al Awadi syndrome: WNT7A (OMIM 276820)
Alagille Syndrome: JAG1 (PMID 21532573, 9207787, 9207788); NOTCH2 (OMIM 610205)
Aland Island Eye Disease: CACNA1F (OMIM 300600)
Albinism with hemorrhagic diathesis and pigmented reticuloendothelial cells: HPS1 (OMIM 203300)
Albinism, Oculocutaneous: MITF (PMID 9158138); TYR (PMID 2511845, 9158138)
Alcohol Withdrawal Delirium: SLC6A3 (PMID 27219321)
Alcohol Withdrawal Seizures: SLC29A1 (PMID 21283641); SLC6A3 (PMID 27219321)
Alcohol-Induced Disorders: ALDH2 (PMID 26711020); HECTD4 (PMID 35713687)
Alcohol-Induced Disorders, Nervous System: CIRBP (PMID 24223948)
Alcohol-Related Disorders: CARTPT (PMID 22823101); SPMD1 (PMID 28000031)
Alcoholic Intoxication: PER2 (PMID 15608650)
Alexander Disease: GFAP (PMID 31484723)
Alkalosis: AGT (PMID 7182184)
Alkaptonuria: HGD (OMIM 203500)
Allan-Herndon-Dudley syndrome: SLC16A2 (OMIM 300523)
Alopecia universalis: HR (OMIM 203655)
Alopecia, Neurologic Defects, and Endocrinopathy Syndrome: RBM28 (OMIM 612079)
Alpha-Beta T-Cell Lymphopenia with Gamma-Delta T-Cell Expansion, Severe Cytomegalovirus Infection, and Autoimmunity: RAG1 (OMIM 609889)
Alpha-Methylacyl-CoA Racemase Deficiency: AMACR (OMIM 614307)
Alpha-Thalassemia Myelodysplasia Syndrome: ATRX (OMIM 300448)
Alpha-ketoglutarate dehydrogenase deficiency: OGDH (OMIM 203740)
Alport syndrome, dominant type: COL4A3 (OMIM 104200)
Alport syndrome, recessive type: COL4A4 (OMIM 203780)
Alstrom Syndrome: ALMS1 (PMID 22447358)
Alternating hemiplegia of childhood: ATP1A2 (OMIM 104290); ATP1A3 (PMID 22842232, 24631656)
Alveolar Bone Loss: ALPL (PMID 20630305); TNFSF11 (PMID 19249596)
Alveolar capillary dysplasia: FOXF1 (OMIM 265380); STRA6 (PMID 17273977)
